ZNF136
Homo sapiens, Harmonizome dataset JASPAR Predicted Human Transcription Factor Targets 2025

zinc finger protein 136.  (NCBI Entrez Gene Database, 7695)

Link: https://ncbi.nlm.nih.gov/gene/7695
Set type: transcription factor
Association: target gene-transcription factor associations predicted using known transcription factor binding site motifs
Measurement: association by computational motif search

Genes (2500):
TTLL8, H3C7, H2BC4, H4C15, RBM14-RBM4, CRLF2, CADPS, IREB2, HNRNPCL4, LEPROT, LAMA4, ASMT, SAP18, ACKR4, KLKB1, DAND5, COL9A3, LDLR, CDIN1, DEFB110, MOV10, CD200R1L, NLRP8, TRIM6-TRIM34, P3R3URF,
LNCEGFL7OS, IRF1, MTMR9, MIURF, OPN4, ATP1A4, ARHGAP9, PMPCB, KRTAP2-3, MUCL1, PRDX4, CD69, THOC5, OR2A7, KCNJ16, ISG20, P2RY8, MEX3C, DYRK1A, CRIPTO3, EBF1, RAD54L, VPS8, ELK4, ZNF160,
HPX, RIMBP2, WASHC3, PNKD, GYPE, EIF5AL1, INPP4A, KRTAP19-3, GALP, CCNB2, PCDHGA11, PYROXD1, PPIAL4E, VGLL1, DLC1, TRMT9B, ACOD1, TRIM49D2, LNX1, PMCH, H2AC11, DSPP, OR56B4, CFH, POTEM,
H2AC4, H1-7, RNASE7, CSRP1, TAF15, ATP1B4, TAB2, PRPSAP2, TLR2, ENTHD1, PRDM1, TRDN, OR52E1, CD86, BRIP1, DEFB112, OR5AC2, SLC39A13-AS1, CALHM4, AREG, CLEC1B, CPA2, PMF1-BGLAP, CYP3A7-CYP3A51P, GALNT1,
ERICH6B, OR4D2, KRTAP1-3, PLOD3, GPSM3, GABRG2, CNGB3, BRI3BP, DNAJC7, KRABD1, H1-6, SYT12, H1-1, PDE8B, SLC4A5, PMEL, MYL12A, OR2T11, CLDN4, DMXL1, FNDC7, FKBP3, FSHR, TPD52, ST8SIA4,
FDCSP, PLPP6, LDAF1, PORCN, TNN, SERPINA9, BPNT1, KCNH8, PTRH2, SMOX, FN3KRP, LGALS8, FAAH2, MXD1, HCK, PLP2, MMP27, ZP3, CCNY, AGMO, OR4E2, ZSCAN1, OTUB2, SPATA31F1, PLA2G5,
ZAN, NHP2, C4BPA, ACOT6, NR5A2, OR56B1, AMBN, SLC25A23, TYW2, ERC2, SCN10A, DDI2, NDUFA2, NT5C1A, SUMO4, REXO2, SYNGR2, OR6N1, POLR2C, DCUN1D4, LYZL1, ACTR3, UGT8, CLDN22, ADORA2A,
OLR1, SPATA31H1, RSL24D1, MRPL40, CDK10, PFDN1, SLCO2A1, VPS26A, ALOX15B, CXCL9, DMTF1, FANCM, IL24, KGD4, GGA2, ST8SIA5, MRLN, SLC5A11, PLEKHG7, RIPOR1, INSL5, NME1-NME2, OR10H3, STT3A, SLFN14,
SUCO, SCGB1C2, CXCR2, SUMF2, KLC3, POLR1A, ZBTB40, ESR1, VDAC2, PTPRU, MPZ, OR2T2, ABLIM3, NOL6, PI15, TIAM2, ZSWIM5, PPIAL4A, OR5H6, TUNAR, PTMS, NUFIP1, SLC25A27, CYP39A1, JPT1,
USP17L21, USP17L18, USP17L19, USP17L17, USP17L12, MELK, MNAT1, MCOLN1, PDCL2, OR2V2, MAGT1, PSMB4, MUC19, ARHGAP5, PRELP, PLGRKT, FCRLB, NPIPA8, DDR2, HMGXB3, DEFA5, DNAAF3, CMKLR2, IL1A, PLIN4,
RASGRP3, NME1, TELO2, PHF11, CCRL2, GRB7, MVB12B, PVR, CTBP2, AMY2B, MAP3K19, KAT8, CCDC61, CCR1, EIF1, DEFB136, SLMAP, OTOL1, HOOK3, MAPRE2, ATP6V0E2, MMP8, ZRANB1, CTLA4, H2AL3,
SPMIP10, COL10A1, OR2F1, AASDHPPT, OR10A4, WDR5B, CFHR1, ARMC10, BATF, SETDB2, RGN, IL10RB, PRIM2, ANKAR, OR5L1, ADAD1, ADGRE5, CD1E, SPATA4, KRTAP22-1, HNRNPA1L3, MAP4K4, ZNF286A, SEC14L3, KCNE2,
RPL21, APOC1, TM9SF2, CD40, FOLR2, CD1C, PSMA3, TXNDC9, GPR160, HMGN2, GSTA1, RTL3, ZNF117, ERV3-1, CAMK4, GDI1, CBLL2, LIPJ, ZNF684, SACK1A, RPA4, POPDC2, C5AR1, UHMK1, IL18,
ARHGAP33, TPTE, CFAP77, TRAM1L1, EXTL1, CREB5, PDE4DIP, CSRNP1, TSPAN32, TUBB, ADGRE1, PTPN11, CYP1B1, LCE1A, PPY, GTF2H2C, VGLL4, UCN3, RBAK-RBAKDN, LY6K, GPR183, DRC2, ZNF317, CARD6, PRMT1,
ANP32D, EMP1, MUC3B, SGCB, TCAIM, SMIM31, ADRM1, ZBED5, TVP23C-CDRT4, MAGEB4, TGFB2, TGFBR3, STAM, SMR3B, CXXC1, OR5M9, SHOC2, ABHD2, VBP1, LPP, ANGPTL3, FUT8, CRPPA, FER1L6, KIAA1671,
GK3, VAMP7, CST9L, TNFSF11, NCAPG, CTXN3, PECAM1, CCNJL, RBM7, SPATA31F3, GOLT1A, QSOX2, RNF31, TBC1D12, GALNT18, STX17, DHX34, RGPD4, SCRG1, AGXT, CD99, SPATA7, GBP6, RPRD2, PNPLA5,
HNF1A, CRK, UPF1, FAM237B, GPR139, RIOK1, GNPDA1, TEKT3, HOXB2, GTPBP1, MRGPRX1, DNAJC4, ZNF675, ZNF623, ABHD17C, SH2D4B, MYG1, SLC7A7, SPINK4, TMEM123, CFHR2, SMOC2, SCEL, COX8A, FCGR2A,
PRR23B, XKRX, ANKDD1B, TNFAIP8L2-SCNM1, GRHL3, AZU1, PKN2, CYP3A4, ATG4C, KIAA1586, IL3RA, EEF1AKMT4-ECE2, JAGN1, OR6N2, OR4F15, TEX51, PFDN5, UBQLNL, LITAFD, UHRF1, CYP4F3, BCHE, OR2W3, CRISP3, PSG8,
SHQ1, GZMB, CCDC182, POSTN, STPG1, SLC13A2, LANCL2, OR3A1, TRMT6, NBPF10, PLPP7, TTPAL, PSMF1, PRPF18, BCL11B, LETM2, SENP2, LYZL2, OR1A2, RPL15, CFAP54, NRBP1, ALDH3B2, S1PR4, ADGRF4,
OR10AG1, IFIT2, MC1R, OR12D2, KRTAP10-3, TAF1L, SPRYD4, TREM1, RPEL1, DNAJC5, OR10T2, PRR13, CCDC63, SCARB2, TIA1, NLRP4, OR5H1, PTAFR, CCDC170, CCL1, ZNF266, SH2D1A, GLYAT, USP8, IL9R,
RFLNB, PPIAL4C, WDR64, AWAT1, CER1, ZDHHC22, CYP17A1, SYT16, PPL, OR51B2, ARHGAP36, MYL1, AFM, TRIM26, EBLN2, KCNJ13, LIPE, H2AC7, NPY1R, IL17F, RBM11, NPIPB7, NUDCD2, LARP4, ASB8,
UBR3, PRPS1L1, RNASE1, ARRDC5, SSU72L2, ZNF691, TEX12, SLC10A1, BMP15, OR2T12, FOLR3, MRAS, TAS2R10, PCDHB9, GPALPP1, USH2A, OMD, CPA4, MOG, DAB2, MCM8, PRAMEF5, TRPS1, PRAMEF26, CFAP161,
NECTIN3, USP17L24, OR6C4, UQCRHL, NEU2, FGGY, RNASEH2A, DPP10, SYMPK, B4GALT7, USP38, PTPN13, NR4A1, TMEM91, RPL3L, FPGT-TNNI3K, OR52A1, C1D, POLR2J3, TPX2, MMP12, CLDN24, ZNF730, ANXA10, NPS,
ASB5, USP17L3, USP17L2, USP17L8, DEFB135, FGFRL1, ALG8, EPAS1, ZNF366, MICALL1, CRNKL1, OR6C75, NECAP2, SLC2A14, RAB43, IRAK2, LY6S, CCDC183, POLR1E, CCT4, COMMD1, TP53I3, GSTA5, SRPK2, RNF103-CHMP3,
KNSTRN, PBXIP1, GZMH, SLC39A12, TAF9B, KLHDC8B, BMX, DGAT2, SQOR, ITM2C, KRTAP15-1, N4BP1, OR52A5, CYSLTR2, L3MBTL3, ZNF107, ZRSR2, ARMCX1, LCT, POTEJ, GASK1B, ZNF26, ZNF551, POTEH, HERPUD2,
LTBP4, TAAR8, KLRB1, SLCO1C1, TTLL10, CABLES1, N4BP3, ZNF784, GALNTL6, ZNF528, CRYM, CLDN12, TMEM45B, FBXO28, IER5, KNG1, PHLDB2, SFXN1, SLC38A1, FLAD1, ZPBP, ABCC11, KANSL2, TSFM, CCDC194,
ZNF19, AP1AR, NUP35, CRISP1, ASB16, ACTL6A, HMCN1, OR1L4, MTLN, PIK3CG, PELI3, RBM5, CALM1, S100A8, MAGEB2, USP17L10, KCTD2, SLC4A4, ARHGDIB, ADH1A, CELF2, RFC3, VSIG2, ZC3H7B, DHODH,
FYCO1, TINAGL1, CRYBB3, BTN3A3, PATE3, PNPLA1, LRRC37A3, ACSM3, NEDD9, SH2D3C, OR5A2, NAPG, GPATCH4, MCCC2, SYT1, KIN, ATP5F1C, ANKFN1, KERA, SDAD1, MUC7, PINK1, CHRNA1, METTL6, NEU3,
ITGA6, PATL2, B2M, KIF12, GTF2IRD2B, MRGPRX2, TSR2, ANLN, MATCAP2, BCO2, FASLG, SLC19A1, PIAS2, TRIM38, TRIM49C, CFAP20DC, POLK, FER, ZDHHC2, PARVG, COPS7A, TREML1, CGRRF1, OR2AE1, GDNF,
PRNP, ZSCAN26, OPALIN, FAM120AOS, MSL3B, RIPPLY1, OR51E2, OR51C1, OR10G7, HCCS, RIOK2, ACSM1, ANXA2, EXO5, MOGAT3, GUCA1B, PCDHA8, SLC25A12, METAP1D, ZNF701, FTSJ3, ARL14EPL, HMGN4, TUBGCP5, PRSS3,
GSX2, DNM2, ERMN, PPM1B, GPX6, MYH4, MRPL37, DUSP19, OR4L1, PNMA8A, BTNL3, ERBIN, RND2, VAT1, TMED9, LRIF1, CTTN, ACTBL2, CDC37L1, KRTAP29-1, MAP4K5, BLOC1S4, MOCOS, CA1, CAMKK2,
NLRP13, SUN5, NR1I2, ARMC3, ANKRD30B, KRTAP13-3, TAL2, NCMAP, ARPP21, TAB3, OR2H2, OSMR, TAS2R13, LRIT2, EI24, WDR49, TSPYL4, OR51M1, ZNF892, MOBP, METTL16, NECTIN4, GMNC, FZD6, PGBD2,
RBBP6, TMEM179, AOC2, ARL17B, IFIT5, BUB1, RRAD, TPST2, NFU1, SORL1, DNAJC12, SSTR1, H2AC19, CLRN3, NT5C1B-RDH14, PEAK3, MROH9, H1-5, FXR1, UCHL1, SMYD1, HSD17B6, PDIK1L, IFI44L, COPS4,
PRAMEF33, RPF2, TINCR, CDKL3, SPECC1L, MAK16, PF4V1, CP, HDAC10, KRTAP3-2, USP32, TRIM22, ZNF558, MBD3L1, ATP12A, GYS2, SPAG17, UBA2, PTPRH, PDCD1LG2, FSTL5, PDGFRB, AGR3, CADM3, RHCE,
NFATC2IP, DAO, NT5DC4, ALKBH1, SLIRP, ZNF506, SRSF8, ANAPC15, OR2L2, SNX10, TRPM8, SLC33A1, IL17B, TNR, OLFM4, APOBEC3G, RNASE9, IFT43, CALHM6, LILRB2, PLCG2, PSMB11, ADAD2, EPHA8, IFT56,
RFESD, RANBP2, GAREM2, CALHM5, CLIP4, MTHFD2, PCBP2, SRSF10, WIPF2, PRR20E, DHX33, POLD4, KRT2, TRAK1, CFAP36, MAPKAPK5, MIA3, OR6Y1, TLR8, GOT1L1, MYH15, CHP2, H3-3A, RAMP2, DEFB103B,
GADD45A, IFNK, MEPE, GPNMB, SULT1A4, SULT1A3, RYR2, GPR179, SLC29A4, FAM187A, ANXA8L1, GABRP, FAM240A, TRPV1, CABLES2, TNRC18, OR10Z1, ATP6V0D2, TMEM247, BCL10, GALNT5, UBN2, AGBL5, LRRC8C, CCL28,
PCDHB12, SIRPB2, ATRN, NKIRAS2, ETFRF1, ASCL3, DNAH7, GPR21, ZDHHC5, CCDC89, OR6Q1, OR4K5, TSGA10IP, HYKK, MRAP, CYP3A5, PRL, OR14A2, JTB, SH3YL1, DEGS1, CERS4, IL7R, ERVW-1, COASY,
SNAP47, RNF222, JHY, OSBPL9, PTCRA, MTR, TRAIP, GALNT8, VEGFD, OR2A25, RIN1, CD70, ACE2, PPM1K, PCDHGA6, ZNF728, KRTAP19-7, SPDYA, KMO, TRMU, SPATS2, ZNF559-ZNF177, TATDN2, DLGAP5, RCOR3,
ITGB6, SLC35F3, UBR1, RNF220, CLDN7, NSUN4, B9D1, MAPK7, MYO1G, GCDH, HNRNPA1L2, LYST, COX4I1, UNC13B, SOS1, HLA-DQA1, ZNF197, SLC22A5, H1-2, MCTS1, ZNF404, CCDC80, OR5M3, ABCC9, LHX8,
TBC1D22B, ALPK2, PSME3, KDM4B, FAM228A, BDKRB1, MBD3L2, PQBP1, SLC19A3, NMBR, VTA1, ZNF572, TTR, GALR3, RBM6, LNX2, ARMS2, ZNF738, COQ6, DOK1, STX7, OR52I1, NOXRED1, NSMCE3, REELD1,
MFAP3L, ZC3H11C, GSTK1, SCAMP1, SETMAR, POLA2, H1-3, FAM3D, CORT, WDR3, MUSK, RAD23A, GLYR1, HECTD2, TAF6, DNAAF5, DORIP1, MIEF2, RSKR, CRYBA1, TOPORS, SEC23B, GFRAL, OR4D10, ARHGAP44,
SPINK9, MRPS35, KRT28, TMEM186, ATP6V1C1, NIPA1, SELENOH, PPP3R1, DDX60L, KLHL20, GML, CORO1A, SPINK8, PRAMEF15, SLC61A1, ZNF737, GEMIN2, TACC2, CADPS2, FOXR1, TIMM9, KIAA0586, HEXIM2, SCLT1, KHDC4,
ABCA9, KCTD19, CMC4, SPMAP1, OR52N2, NFYC, LECT2, FBXO7, RNF2, KLHL6, GLIPR1L2, UTP14C, CWF19L2, DCSTAMP, KANSL1, PEF1, LRCH3, ZBED6, ZC3H11A, MRTO4, EMC1, EPSTI1, ARL8B, ACP5, USP1,
BSCL2, MSN, EPB41L5, GRPEL2, SSU72L4, BICRA, ZNF35, TEX35, P2RX6, MIS12, LY6G6F, KIF1C-AS1, BTN2A2, OR1I1, DRD4, CNEP1R1, ATP6V1B1, MMAB, ZBTB38, MRPL52, CEACAM1, ADGRL4, EFNA3, FOXN1, KLHL28,
BHLHA9, RAPGEF3, ZNF789, DCAF13, SIX3, PTPRM, RGL4, NUP93, PLAAT4, PCDHB6, ACP2, MOGAT1, VTI1A, PRAC2, PCDHA4, HCST, OIT3, TMEM184C, HMMR, ITGA4, DYNC1I2, ORAI3, SPIC, MAGEC3, OCIAD1,
ATAD3C, RPS11, OR52N5, A2M, PDE2A, GJE1, NRXN1, VCL, ARMC12, XIRP2, KRTAP25-1, TSGA13, GCSAML, IGSF6, BMAL1, OR4K1, EHBP1, CD83, TRIM51, SGCG, PPP1R13L, HEATR3, ENTPD1, MPEG1, CPT2,
NECAB2, SSU72L1, RSPH10B, SMR3A, TNFAIP3, AADAT, NBPF1, KBTBD2, UNC13C, HNRNPH3, CHURC1-FNTB, CYSLTR1, SCART1, MUCL3, COQ7, ACADL, ASB17, SELL, KLF1, SCGB2A1, FFAR3, PRR32, CRHBP, CAPRIN2, CREB3L3,
BCL2L15, CCDC144A, CD300E, TSPAN6, PTGER2, ITM2B, SULT6B1, CES4A, SMLR1, FBXW8, TOR4A, KRTAP1-5, TCTN2, CREM, ZP4, MRPL33, CD1D, ZNF628, KCNAB1, CCDC117, PPP1R2B, PIK3CA, SERPINB11, MAGEB10, SLC25A41,
CLTA, HSH2D, SNRNP70, NBPF20, SLC22A10, NBPF15, RFXANK, TCP11L1, CLSTN3, ABL1, TXNDC12, CRB1, ACMSD, FFAR2, NLRP12, LIN37, DIDO1, RAB5C, NFYB, NAALADL2, CHEK1, RAB19, ATP5MJ, OR5AS1, UTS2R,
ENO2, GET4, ZNF708, NPR1, HLA-DRA, AGAP9, COL6A3, MAGEA3, SLCO1B3-SLCO1B7, SLC28A3, ZNF491, SDHAF4, KRTAP21-2, PPP1R3A, UMPS, ANGPTL5, PARD3B, SRGAP2, CLCN4, KRT86, SPSB1, OCSTAMP, FAM3C, TFB2M, CNST,
IL23A, TSNAX-DT, MROH8, CASP5, CEACAM18, RIPK2, OR2T3, ZIM3, MPIG6B, DNHD1, SLC22A1, CD200R1, TPRN, ZNF440, ERLIN2, CHPF2, TMEM184B, NR2F2, GDA, TLX2, ZNF441, MIA, FAM47C, TMEM63C, GCNT1,
MAGEA10, BUB3, IFI35, RAP2C, PHACTR1, R3HDML, DAG1, SACK1D, DGCR6L, MTM1, DUSP13B, SIRT2, OR4C45, SHLD1, DTX2, S100Z, RNF133, KRTAP4-12, HMHB1, MRPL3, CXCL3, ALDH1A1, DPP6, OR10H4, GABRR3,
STYX, ADGRF5, GFM1, KRTAP2-2, SYNE2, IL3, RPL23, GPD1L, ETFBKMT, RPS10-NUDT3, NPFFR2, IL1RAPL2, STOX2, MBD3L4, AP2A1, HPGD, USP17L1, SLC22A7, USP17L7, SPATA31G1, GLB1L3, POLR1H, SERPINA10, ADRA1B, PBX1,
THOC1, DPM2, IL1RAPL1, SAMD12, FZD2, HOOK2, CCR7, CORO7-PAM16, MADD, KRTAP7-1, CGB5, CARD18, MYH8, CYP2C8, CCDC177, ZFYVE16, NUDT9, PRKCI, ADCY10, SIN3B, MTMR14, LMNB2, PPP1CA, GJB7, CDKL1,
PLSCR3, PRPF38B, ZNF562, RDH12, CISD2, ACRBP, TMEM204, TOM1, TMEM109, MAPK10, NUTM2D, NUTM2B, NUTM2A, IL32, RASSF8, FUT5, KMT5A, GJD4, TDO2, CMA1, GPRIN1, FUT2, GTF3C4, ABCA13, MRPS15,
ZFY, EFCAB9, OR5K3, GPR6, NDUFAF4, CFI, FAM90A17, FAM90A16, FAM90A9, FAM90A8, FAM90A18, RNASE3, UBE2E3, SELENON, ZNF549, SH2D1B, LRRC8E, TRIM49, KCNJ15, MYO16, SLC25A3, FCRL3, RPS28, CAV3, AOPEP,
CROCC, C2CD4B, PLSCR5, SMYD4, NSDHL, CLIC5, CCIN, LNC-LBCS, TDRD5, MLXIP, TTC27, ATPAF1, ADAM2, GJA10, LSP1, ROCK2, OR5D16, IRAG2, PRRX1, DNAJC5B, UGT2A1, BCL2A1, SLC9A4, SACM1L, PCYOX1L,
FRMD7, LCE3E, TCP11X1, PMIS2, MTF2, RFX6, LELP1, CAPN3, STK11IP, SSBP3, TCEAL2, SMCO1, DCANP1, IPPK, CCDC175, NEUROD2, HTRA4, EGFL8, LAIR2, KYNU, CNTNAP2, TLK2, STON1-GTF2A1L, PCDHA11, CCL13,
LIX1, OR4M2B, FKBP1B, WDCP, SPSB4, RITA1, EMC4, KCNV1, WDR33, APH1B, PNLDC1, CYP4A11, ARHGEF7, CEP85, TCEAL4, SPATA31A6, NANOS1, AHR, SERPINE3, CNIH3, PRC1, CRADD, CDK11A, CDK11B, ANKEF1,
NFE2L1, KDM1A, NCOA4, TEX46, SLC26A2, PLEKHG6, OR2AG2, DYNC1H1, ATP6V1E1, SERTM2, UBN1, SERPINB9, EXTL2, SLC30A7, CPXCR1, BABAM2, CDC6, TRIM69, PABIR1, LAMTOR3, NFASC, HEBP2, MRPL41, RASGRF1, ARFGAP2,
MRPL19, POTEF, ECT2, AP2A2, DAPP1, CCDC3, SERPINF1, SPDL1, PDE11A, OR4B1, CABIN1, ING3, TRIM21, ANGPTL7, ADGRG1, TARS2, NDUFB6, ODF4, DYNLT4, CRYZL1, ATP5IF1, GOLGA8J, ZSCAN5B, BBS2, OR52N1,
SLC10A5, RAG2, OR6C6, HEMGN, RBM45, FBXL15, WDR19, P3H2, CYP4F2, SLC16A7, DOK2, SETSIP, IGIP, RAD23B, OR4D6, SPSB2, MARS1, CCDC74A, KREMEN1, OR52I2, KCTD3, FAM234A, VPS72, HIVEP2, STEAP1B,
PSMD9, NLRP2B, VPS35L, ADRA2A, KRT75, MAGEB1, LCE3B, TMPRSS15, HEATR9, ZYG11A, ZC3HC1, USP17L30, USP17L28, USP17L22, USP17L23, USP17L20, USP17L5, USP17L29, USP17L26, USP17L27, USP17L25, USP17L15, USP17L11, PDE4B, NR1I3,
SLC35A5, SANBR, PIN4, AGTR1, OR4A47, UGT1A10, F11R, HMGXB4, ATG10, MAB21L3, TNFSF13, CCNG1, OTUD3, STMP1, NPIPA5, CCDC66, WFDC6, ATP6V0E1, CRB3, B4GALNT2, DMBT1, DEFB123, KLF18, TIRAP, DBR1,
PTH2R, ADIG, EEF1B2, NDUFS1, ZNF257, SUPT20HL1, FAM177A1, ARFIP1, TTF2, ROS1, NAP1L5, OR8H2, BCAR1, PBDC1, CTSL, BOLA2B, PRRC2B, AKR1B10, H2AP, OR5H15, CSNK2A3, RAB9A, GCG, TAOK2, PRPF19,
AKT1S1, TBL1X, HTR2A, FPR3, ORAI2, UBALD2, OR4X1, RAB27A, PIGB, GPR17, CTSK, OR5T2, FNDC3A, LUC7L3, TECPR1, GET3, PLOD2, ARF4, OR7G2, DOCK8, IFT74, COPS5, YLPM1, TRIM32, FPR1,
ACSM2A, GCLC, PLAAT5, HHIPL1, APLNR, CNN2, LEP, ZNF723, HHLA1, TM4SF4, BCL7A, CHRNB1, POLG2, ADIPOR2, SLC25A14, RGMB, HOGA1, MROH7, UGGT1, NDUFS5, ATF6, ARSG, MAP3K13, NT5DC2, CEP70,
NSUN7, TAGLN3, PLPPR5, ARHGAP27, GOLGA8B, PSG2, IL1B, DNLZ, LAMC2, RAB6C, YTHDC2, PPIAP39, FHAD1, UBE2NL, TAS2R16, KLHL15, GM2A, ITGA7, NMD3, MCEMP1, WDR26, ARHGAP19, SRY, OR4K2, RWDD2B,
LRPPRC, CSNK1A1L, PRSS48, MED30, E2F7, GAGE13, SUOX, CDR2L, BMP3, CIMIP1, CD58, WWTR1, CFP, GBP5, RIPOR3, OR10G3, XRCC2, BEND3, FAN1, RNF13, ZNF579, TRAPPC1, CNTROB, HECA, ADH1B,
NPVF, DEPP1, FASTKD4, RPS10, OR2A1, PNRC1, CLEC10A, MMACHC, METTL4, NDC80, VANGL2, OR10A2, CRTAP, TLX1, EBLN1, MCM3, FUBP3, FOXP3, NKAP, CECR2, FABP9, OR5T1, DYNC1I1, MSRB1, SAMD9,
CTXN2, PSMA7, AGBL1, ASPHD2, ZNF282, PCDHGA5, TSSC4, PWP1, POMGNT1, SLC25A21, SLC35G1, FAM184B, CCDC192, STRIT1, SERPINB5, TMEM183A, REDIC1, IL21R, ZMAT2, LOC107985101, GABRG3, COG3, BHLHE41, IGFBP1, LTA4H,
CYBB, SNW1, CUL5, CHAMP1, SHF, SLC6A5, OXT, KLF8, CSTA, OR10C1, ELMOD2, VCX, PSMA2, MRC1, MRPL32, FAM90A15, FAM90A20, FAM90A5, FAM90A13, FAM90A3, EFCAB12, SIKE1, ARSF, PAGR1, SPADH,
UBE2A, MTX2, BASP1, YARS2, FLRT2, MSH5, KRCC1, STK11, GPD2, ATP5MGL, VIRMA, DCTN2, MRI1, SPZ1, BCL2L13, PRKAR1A, ARMH2, SRRD, HPS4, PSMG3, PWWP3B, TRAF1, PLP1, CLK4, OR1E2,
OR1E1, TM7SF2, FAM153A, PNOC, NUP214, RASD1, RAB5B, ABRAXAS2, ZNF419, IFNA5, SPANXD, KRTAP11-1, TRRAP, TIMM22, LZTS1, TM4SF1, ALLC, ROBO2, SPANXA1, SPANXA2, SERPINI2, TEX36, GLRX, BANF2, PPP1R42,
SAA2, HSD17B11, SUGT1, PABPC5, CST9, CCDC85B, BLM, SAXO6, CYP4F22, XRCC6, OR51B6, PRKCSH, VRK2, RBP4, PLA2G1B, PSEN1, FMC1-LUC7L2, CSMD3, GAPT, AMY2A, TBR1, SNX22, SELENOK, SPINK1, PCDHA12,
KIR2DS2, CCL15, DCD, APOA5, LINS1, OR2B6, PNLIPRP1, GRM3, LGALS16, GRAMD1C, PBOV1, PRSS51, TFAP2B, SERTM1, JUN, NECAP1, CXCL2, TMEM97, KHDC3L, MYO1D, HMGCLL1, AKAP12, PDHX, ECSCR, FAM13B,
TCF21, RHD, SOAT1, OR52D1, GCNT3, SAXO2, HSP90AB1, EFL1, PCDHB11, FIP1L1, IFIT3, CGREF1, B3GALT5, GUCY1A1, CD40LG, PRDX5, FASN, CCM2, HEPN1, NPIPB11, BDH2, NDUFS4, LGALS7B, ATF7IP, FAM124A,
MAMDC2, CIDEC, PPOX, PRND, ZC3HAV1L, KLRC1, LDHC, FAM47E-STBD1, STAMBPL1, SELENOP, CHMP7, HORMAD1, HSD17B4, PAIP2, DAPK2, CENPS-CORT, NT5M, IL31RA, PRAP1, TMEM178A, SLC38A9, CDH15, NPIPB12, NR2F1, OSR1,
IL11RA, OR2T27, APBA2, CXCR5, PADI2, SPINK5, NAA20, OR51A4, ITGAL, MEIOSIN, GIPR, OR5F1, CNTN6, AARSD1, FHDC1, ALG13, DTX3L, TRIM49B, SLC47A1, IL13RA1, IFI16, H2AC1, CTSV, TMEM139, WFDC2,
MALRD1, SYCP1, ZNF606-AS1, H3-4, ATP10D, HNRNPUL1, CNGA3, SEPTIN9, MAP3K8, CYCS, TRPM3, MYO1B, CLVS1, PROC, ANAPC13, MAGEB6, DPPA4, TUBA3C, MAPK4, CHGA, PHF5A, DEFB115, CRYGC, AKR1C1, STRIP1,
FRK, INSM2, SCRN2, ULK3, PRMT2, MLF1, PPIAL4D, PPIAL4G, PPIAL4H, SCYGR10, DDX39A, KXD1, TNNI1, TNNC1, MARCO, AKR1C4, POLH, TCF7, NXF3, LEFTY1, MMP13, ACTMAP, SETD7, IGSF5, ESD,
CTAG1A, MSL1, KIF4B, HLA-DOA, OR10J4, HRC, TRIM43B, PLXNA4, RNF144B, PPEF2, ADORA1, GZMA, RFPL4B, RIBC1, TSPOAP1, OR9H1, CCDC190, SLC9A1, YJU2, CNTN3, DHRS7B, ASPN, EFHC2, ZDHHC18, EMB,
TNMD, VMP1, APBB1, CAPZA2, BAG3, C1QTNF7, ZFAND3, UGT2B11, MAGEB3, OGN, TMPRSS6, MARCHF6, PPARGC1A, TEX29, FLRT3, MSANTD4, UFM1, ENGASE, PCDHGC3, KRR1, DPEP1, EFCAB3, STK38L, OR51I1, TERF1,
GDPD1, SEMA3E, ANGPT4, OPRD1, TIPE3, ARSK, SKIC3, ASB12, SRD5A3, SNCAIP, IDH1, ZNF729, OR6B3, DCLRE1B, TXNRD1, RESF1, OR52N4, DSE, CDX2, DDX10, OR51L1, FFAR4, ZNF157, GATAD1, SPAG6,
RFC5, GPBAR1, PIKFYVE, REX1BD, QSOX1, ZNF705D, ZFAND2B, UBC, SERPINB10, MB21D2, CSTB, TASP1, EXOC6B, CYP4B1, PSD2, SPTSSA, ANKRD45, CALCB, ZNF587B, GOLGA6C, EPHX2, GLCCI1, TOM1L1, LACC1, SPDYE4,
CTNNA2, TECTA, NBPF4, NUDT17, TMEM50A, RSRP1, PLCH2, CEMP1, DDAH1, BTN3A2, MPP4, GOLGA6L9, NOX1, LAMB4, ZNF710, CCL22, FAR2, ARGFX, FAM156B, LMLN, DRC9, SUFU, TOB1, KRT33B, CIBAR1,
DPPA2, FAM181A, RNF215, MRFAP1, TAS2R41, CYP2B6, ARHGEF38, KRTAP27-1, ESPL1, GARIN4, TRIM40, ZNF165, CCNA2, SLC24A4, MMP14, USP11, CYP2A13, SCYGR8, SLC22A24, ARAP2, GOLGA7, NOX5, SET, SPTLC3, CT45A1,
SP5, OR13J1, LAPTM4B, FLVCR1, EYA1, YES1, EEA1, HBQ1, UBE2B, AHNAK, LYG2, IZUMO1R, OASL, ACLY, DCAF16, ODAD4, TUBA4A, ERN2, CEACAM8, ZCCHC4, CCDC62, COG2, UBL7, IL18RAP, PNMA5,
COX11, STXBP4, TYW1, PDGFRL, TMEM140, BCKDHA, CTDSPL2, TMSB4Y, EIF1B, APOBEC4, LHFPL6, ICAM4, SYNPO2, IMPG1, GRB14, WSCD2, BDH1, CMPK1, TBXAS1, TMEM95, RHOD, LY9, RAD21L1, BCDIN3D, TSPAN16,
OR52J3, ZNF460, TDRD15, TCL1A, ALKBH4, BBOX1, YPEL1, UBE2D2, PRXL2A, CFAP221, ASZ1, OR8A1, SRP68, ZNF680, CHIA, HYPK, ITPR3, UFD1, MPP2, CAGE1, KLHL31, GBP4, F2RL2, ERVMER34-1, C4B,
C4A, OR3A2, OR1R1, CHRNA9, NXNL2, TOX2, RPS4X, CCL26, TMPRSS12, SLC52A1, LPL, SCYGR1, TMEM31, PHYHIPL, SMIM40, CLDN20, ZNF713, CTNNA3, SUMF1, ENAM, LARS2, PCDHA3, PPP4R2, CFAP107, LFNG,
KCTD6, MINDY4B, FAM186A, GCM2, TECTB, ANKRD16, SERPINE2, PTK7, LCN15, CHEK2, IL23R, ACOT2, TMPRSS11E, RIMBP3C, RIMBP3, ADD1, ADH1C, BBS10, LBP, GOLGA7B, ZNF136, MEA1, DIS3L, RBM19, ABHD10,
ZNF607, URM1, TRPC6, NR1H4, LYPD6B, HSPA14, MSANTD7, KRT78, NLN, WSB1, DAD1, ZNF547, NPAS4, ATXN7, PPFIBP1, TNFRSF19, INTS3, OCIAD2, CIMIP7, LRP12, FAM236B, INO80E, SLC5A9, CLXN, TCTN1,
LARS1, TFDP3, TBC1D13, KCTD15, ERCC1, ELP3, GTPBP3, OR12D1, ANO8, OR2M5, KCNJ8, G6PC3, PRR27, TMEM126B, ZNF81, EDAR, MBOAT4, FMNL1, ZSCAN9, FAM133A, SMC3, IDI2, ITPRIPL2, NTMT1, MS4A4E,
IGFL2, CTPS1, SLC1A6, KLHL10, RNF111, ADAT1, CCDC141, KRTAP24-1, POM121L12, SLC25A44, SLC35G3, NDUFS6, NHLH2, LEKR1, NAP1L3, MIMS1, RNMT, SYNRG, G3BP2, SNIP1, AKAP11, ZNF780B, EREG, USP53, ITPRIPL1,
HDDC3, SPMIP1, BPY2B, BPY2, HPDL, MC4R, PILRB, ALDH1A2, NTNG2, CLASP1, BTNL2, CCDC197, CAMLG, TTC7B, GORASP2, DRP2, ACTG2, BFSP1, DSTN, FRMD6, TRIP4, PCLAF, ZNF397, RORA, HSPA8,
DNAJC18, DGKQ, FXYD7, LGI4, KRT36, CXCL17, ZNF614, WFDC13, PRR23A, MRPS22, DNM3, MED23, ENPP3, TATDN3, HPS6, CCL5, OR2T5, NOX4, CEP44, FBXO8, ZBED1, DHRSX, LVRN, OR5K1, FBXO38,
SMPX, CREG1, UQCRC2, SLC14A2, NDUFA6, SLC25A2, ZNF678, INSIG1, ELOA2, RPS12, FGD2, HSD17B13, CXCL6, GNAT3, SLC5A2, CDC7, VSNL1, VPS13D, ANXA7, TPP2, PRR23E, ACTR3C, LRRC61, AMDHD2, RBL1,
LRRC36, IQCN, ASMTL, SDR16C5, DEFB131A, VNN2, TAF3, MDM4, DARS1, OOSP4A, DVL3, NRROS, PINLYP, CCDC196, PPP1R2C, UTP25, SPIN2A, ITFG2, TNFAIP2, ADCY8, MAP2K5, PHETA2, CD33, PTP4A3, ZNF587
